microRNA set: Ptbp1
Species: Mus musculus
Database: miEAA, miRTarBase mature

microRNAs (1):
mmu-miR-124-3p
